GO term: RISC complex binding
Species: Macaca mulatta
Database: Gene Ontology annotations
Description: Binding to a RISC complex.
Identifier: GO:1905172
Synonyms: RNA-induced silencing complex binding
Parent terms: is a ribonucleoprotein complex binding
Aspect: molecular function
Evidence codes: IEA electronic annotation

Genes annotated directly: enables, IEA (4):
CSDE1, SND1, DHX9, XPO5
